Organism: Nakaseomyces glabratus CBS 138
Source: Gene Ontology annotations
Aspect: molecular function
Evidence codes: IEA electronic annotation

Genes annotated directly (1):
- CAGL0K06941g: enables, IEA

GO term: ds/ssDNA junction-specific dsDNA endonuclease activity
Catalysis of the endonucleolytic cleavage of double-stranded DNA near a double-strand/single-strand DNA junction.
Identifier: GO:0106332
Parent terms: is a double-stranded DNA endonuclease activity
